# Human adenovirus D10 DNA polymerase (gene: E2B)

Organism: Homo sapiens
Source: Enrichr library Virus-Host PPI P-HIPSTer 2020
Set type: human proteins that interact, or are predicted to interact, with a virus or viral protein
Resource: http://phipster.org/

Genes (14):
TERF1, EGFR, VCAM1, YWHAZ, BRCA1, STAT3, ELAVL1, SFN, RB1, BAG3, ESR1, YWHAG, GRB2, SUMO2
